Organism: Homo sapiens
Source: MSigDB 2026.2.Hs, GO biological process

Members (13):
- DGKQ (diacylglycerol kinase theta)
- F2 (coagulation factor II, thrombin)
- F2R (coagulation factor II thrombin receptor)
- F2RL1 (F2R like trypsin receptor 1)
- F2RL2 (coagulation factor II thrombin receptor like 2)
- F2RL3 (F2R like thrombin or trypsin receptor 3)
- GP1BA (glycoprotein Ib platelet subunit alpha)
- HPGD (15-hydroxyprostaglandin dehydrogenase)
- IQGAP2 (IQ motif containing GTPase activating protein 2)
- PLEK (pleckstrin)
- SERPINE1 (serpin family E member 1)
- SNCA (synuclein alpha)
- VPS54 (VPS54 subunit of GARP complex)

Gene set: GOBP_THROMBIN_ACTIVATED_RECEPTOR_SIGNALING_PATHWAY
thrombin-activated receptor signaling pathway
Exact source: GO:0070493
